growth cone lamellipodium (GO:1990761)
Mus musculus, miEAA, GO Annotations indirect mature

microRNAs (11):
mmu-miR-106a-5p, mmu-miR-135a-5p, mmu-miR-15a-5p, mmu-miR-16-5p, mmu-miR-17-5p, mmu-miR-181a-5p, mmu-miR-200b-3p, mmu-miR-20a-5p, mmu-miR-26a-5p, mmu-miR-340-5p, mmu-miR-541-5p
